Organism: Homo sapiens
Source: DSigDB
Evidence: PubChem bioassay activity

Targets (2):
- AHR (aryl hydrocarbon receptor): AhR Potency (uM) 25.1087 uM; Potency 30.4199 uM
- NFE2L2 (NFE2 like bZIP transcription factor 2): Potency 24.3365 uM

Compound: RONNEL
